Organism: Homo sapiens
Source: miEAA, GO Annotations indirect mature

microRNAs (1):
hsa-miR-25-3p

microRNA set: hydroxymethylbilane synthase activity (GO:0004418)
